Organism: Mus musculus
Source: Mouse Genome Informatics, Mammalian Phenotype annotations of single-gene genotypes

Genes whose perturbation gives this phenotype (45):
- Ass1 (argininosuccinate synthetase 1): Ass1<bar>/Ass1<fold> PMID:20724589
- Astn1 (astrotactin 1): Astn1<tm1Hatn>/Astn1<tm1Hatn> PMID:11861479
- Atoh1 (atonal bHLH transcription factor 1): Atoh1<tm1Hzo>/Atoh1<tm1Hzo> PMID:9367153; Atoh1<tm2Hzo>/Atoh1<tm2Hzo> PMID:10662643; Atoh1<trhl>/Atoh1<trhl> PMID:24265785
- Bdnf (brain derived neurotrophic factor): Bdnf<tm1Lfr>/Bdnf<tm1Lfr> PMID:8137432
- Cacna1a (calcium channel, voltage-dependent, P/Q type, alpha 1A subunit): Cacna1a<tm1Hssh>/Cacna1a<tm1Hssh> PMID:10611370
- Cadps2 (Ca2+-dependent activator protein for secretion 2): Cadps2<tm1Tfr>/Cadps2<tm1Tfr> PMID:17344385
- Casp3 (caspase 3): Casp3<tm1Flv>/Casp3<tm1Flv> PMID:8934524
- Ccnd2 (cyclin D2): Ccnd2<tm1Wbg>/Ccnd2<tm1Wbg> PMID:10101126
- Cend1 (cell cycle exit and neuronal differentiation 1): Cend1<tm1.1Rmat>/Cend1<tm1.1Rmat> PMID:20153830
- Chmp1a (charged multivesicular body protein 1A): Chmp1a<Gt(XC472)Byg>/Chmp1a<Gt(XC472)Byg> PMID:30044992
- Cxcr4 (C-X-C motif chemokine receptor 4): Cxcr4<tm1Yzo>/Cxcr4<tm1Yzo> PMID:9634238; Cxcr4<tm3.1Yzo>/Cxcr4<tm3.1Yzo> PMID:21124917
- Dner (delta/notch-like EGF repeat containing): Dner<tm1Hta>/Dner<tm1Hta> PMID:15965470
- Egfr (epidermal growth factor receptor): Egfr<tm1Mag>/Egfr<tm1Mag> PMID:7618084
- Fbxo41 (F-box protein 41): Fbxo41<tm1(KOMP)Vlcg>/Fbxo41<tm1(KOMP)Vlcg> PMID:26063905
- Fkrp (fukutin related protein): Fkrp<tm1Scbr>/? PMID:26306834
- Foxp2 (forkhead box P2): Foxp2<tm1Bux>/Foxp2<tm1Bux> PMID:15983371; Foxp2<tm1Bux>/Foxp2<+> PMID:15983371
- Galt (galactose-1-phosphate uridyl transferase): Galt<Gt(E285B04)Wrst>/Galt<Gt(E285B04)Wrst> PMID:24549051
- Gas1 (growth arrest specific 1): Gas1<tm1Fan>/Gas1<tm1Fan> PMID:11456442
- Gpr37l1 (G protein-coupled receptor 37-like 1): Gpr37l1<tm1.2Gtva>/Gpr37l1<tm1.2Gtva> PMID:24062445
- Kcnj6 (potassium inwardly-rectifying channel, subfamily J, member 6): Kcnj6<wv>/Kcnj6<wv>; Kcnj6<wv>/Kcnj6<wv> PMID:9520333
- Lgi1 (leucine-rich repeat LGI family, member 1): Lgi1<tm1.1Ics>/Lgi1<tm1.1Ics> PMID:20659958
- Mid1 (midline 1): Mid1<tm1Mero>/Y PMID:20181585
- Myh10 (myosin, heavy polypeptide 10, non-muscle): Myh10<tm3Rsad>/Myh10<tm3Rsad> PMID:15034141
- Neurod4 (neurogenic differentiation 4): Neurod4<tm1Kag>/Neurod4<tm1Kag> PMID:11032813
- Neurog2 (neurogenin 2): Neurog2<tm4Fgu>/Neurog2<tm4Fgu> PMID:18448566
- Nr1d1 (nuclear receptor subfamily 1, group D, member 1): Nr1d1<tm1Ven>/Nr1d1<tm1Ven> PMID:10704394
- Pax6 (paired box 6): Pax6<Sey-Neu>/Pax6<Sey-Neu> PMID:16289327; Pax6<Sey>/Pax6<Sey> PMID:16289327
- Pex2 (peroxisomal biogenesis factor 2): Pex2<tm1Plf>/Pex2<tm1Plf> PMID:12746876
- Plcb4 (phospholipase C, beta 4): Plcb4<tm1Hssh>/Plcb4<tm1Hssh> PMID:9305844
- Plxnb2 (plexin B2): Plxnb2<tm1Matl>/Plxnb2<tm1Matl> PMID:17409257; Plxnb2<tm1Rkun>/Plxnb2<tm1Rkun> PMID:17554007
- Pomgnt1 (protein O-linked mannose beta 1,2-N-acetylglucosaminyltransferase): Pomgnt1<tm1.1Cfg>/Pomgnt1<tm1.1Cfg> PMID:26306834
- Pura (purine rich element binding protein A): Pura<tm1Kkh>/Pura<tm1Kkh> PMID:12972605
- Reln (reelin): Reln<rl-Alb>/Reln<rl-Alb> PMID:1557392
- Rogdi (rogdi homolog): Rogdi<tm1.2Ics>/Rogdi<tm1.2Ics> PMID:38172607
- Rora (RAR-related orphan receptor alpha): Rora<tmgc26>/Rora<tmgc26> PMID:20722722
- Rpl27a (ribosomal protein L27A): Rpl27a<Sfa>/Rpl27a<+> PMID:21674502
- Scn8a (sodium channel, voltage-gated, type VIII, alpha): Scn8a<7J>/Scn8a<7J>
- Serpine2 (serine (or cysteine) peptidase inhibitor, clade E, member 2): Serpine2<tm1Dmn>/Serpine2<tm1Dmn> PMID:17409116
- Shh (sonic hedgehog signaling molecule): Shh<tm1.1Rseg>/Shh<tm1.1Rseg> PMID:19287388
- Srrm3 (serine/arginine repetitive matrix 3): Srrm3<Gt(IST12726F8)Tigm>/Srrm3<Gt(IST12726F8)Tigm> PMID:30995482
- Sun1 (Sad1 and UNC84 domain containing 1): Sun1<tm1.1Ktj>/Sun1<tm1.1Ktj> PMID:26035387
- Tbata (thymus, brain and testes associated): Tbata<tm1Faf>/Tbata<tm1Faf> PMID:20937703
- Thra (thyroid hormone receptor alpha): Thra<tm3Ven>/Thra<+> PMID:16131613
- Tmem176b (transmembrane protein 176B): Tmem176b<tm1Tto>/Tmem176b<tm1Tto> PMID:16814752
- Unc5c (unc-5 netrin receptor C): Unc5c<rcm>/Unc5c<rcm> PMID:9126743; Unc5c<rcmTg(Ucp)1.23Kz>/Unc5c<rcmTg(Ucp)1.23Kz> PMID:9126743

Further genes annotated to more specific terms (12):
- Acp2 (acid phosphatase 2, lysosomal)
- Cbll
- Cxcl12 (C-X-C motif chemokine ligand 12)
- En2 (engrailed 2)
- Gli2 (GLI-Kruppel family member GLI2)
- Grid2 (glutamate receptor, ionotropic, delta 2)
- Inpp4a (inositol polyphosphate-4-phosphatase, type I)
- Lmnb2 (lamin B2)
- Marveld1 (MARVEL (membrane-associating) domain containing 1)
- mea (meander tail)
- stu (stumbler)
- Ugt1a2 (UDP glucuronosyltransferase 1 family, polypeptide A2)

Phenotype: abnormal cerebellum external granule cell layer morphology
any structural anomaly of the transient layer of the cerebellar cortex present during development which is composed of the dividing and migrating granule cells
Identifier: MP:0000872
Synonyms: abnormal external germinal layer morphology; abnormal external granule layer morphology
Parent terms: is a abnormal cerebellum development
Child terms with annotated genes: thin external granule cell layer (16)
